Organism: Homo sapiens
Source: Enrichr library Rummagene kinases
Set type: gene sets mined from supplementary tables of open-access papers
Resource: https://rummagene.com/

Genes (70):
FKBP8, SLC25A5, GNB1, ATAD3B, PSMB5, TIMM50, SLC25A10, MID2, YWHAH, PCBP2, TECR, SLC25A22, CDC37, EMD, DNAJA1, MRTO4, HERC2, BAG2, DPM1, ATAD3A, PSMB1, HSP90AB1, YWHAB, FKBP5, LRRK2,
BAG5, PSMB2, SLC27A4, HSP90AB3P, HUWE1, SLC25A11, SLC16A1, ATAD3C, SCO2, MAGED1, CYC1, NDUFA8, PSMB4, SCO1, ALDH3A2, TRIM21, AFG3L2, SSR4, STUB1, ABCD3, PSMA6, FAR1, DNAJC7, DNAJA2, NDUFS8,
SUGT1, CKAP4, PPA1, SLC25A3, PPP5C, SQSTM1, TMED10, COXFA4, PSMB6, YWHAZ, PJA2, YWHAG, HACL2, UQCRH, HIGD1A, YWHAQ, CDC42, UQCRHL, YME1L1, SPECC1L

Gene list: PMC8919618-JCB 202010065 TableS1.xlsx-LRRK2 Vs EV FC 3 Used For fig1B-uniprot Genename LRRK2
Study: PMC8919618
